# IQSEC ARFGEF family (IQSEC)

Organism: Homo sapiens
Source: HGNC gene groups

References: PMID:27369185.

Members (3):
- IQSEC1 (IQ motif and Sec7 domain ArfGEF 1)
- IQSEC2 (IQ motif and Sec7 domain ArfGEF 2)
- IQSEC3 (IQ motif and Sec7 domain ArfGEF 3)

Identifier: HGNC group 1881
Parent terms: subgroup of Sec7 family
